Gene set: PMC6993496 F6
Species: Homo sapiens
Database: Enrichr library PFOCR Pathways 2023
Study: PMC6993496
Set type: genes read from a pathway figure of a published paper
Resource: https://pfocr.wikipathways.org/

Genes (23):
- CDK7 (cyclin dependent kinase 7)
- CDC25A (cell division cycle 25A)
- SKP2 (S-phase kinase associated protein 2)
- PCNA (proliferating cell nuclear antigen)
- MAK (male germ cell associated kinase)
- RAD21 (RAD21 cohesin complex component)
- SMAD4 (SMAD family member 4)
- CDH1 (cadherin 1)
- BUB3 (BUB3 mitotic checkpoint protein)
- ORC2 (origin recognition complex subunit 2)
- E2F1 (E2F transcription factor 1)
- ORC3 (origin recognition complex subunit 3)
- DBF4 (DBF4-CDC7 kinase regulatory subunit)
- SMAD2 (SMAD family member 2)
- CDC6 (cell division cycle 6)
- MYT1 (myelin transcription factor 1)
- ORC4 (origin recognition complex subunit 4)
- SMC3 (structural maintenance of chromosomes 3)
- BUB1 (BUB1 mitotic checkpoint serine/threonine kinase)
- MDM2 (MDM2 proto-oncogene)
- CDK2 (cyclin dependent kinase 2)
- SMAD3 (SMAD family member 3)
- E2F4 (E2F transcription factor 4)
